Organism: Homo sapiens
Source: Enrichr library Virus-Host PPI P-HIPSTer 2020
Set type: human proteins that interact, or are predicted to interact, with a virus or viral protein
Resource: http://phipster.org/

Genes (92):
- ADGRA3 (adhesion G protein-coupled receptor A3)
- ALPK2 (alpha kinase 2)
- APP (amyloid beta precursor protein)
- ARHGEF4 (Rho guanine nucleotide exchange factor 4)
- ARRB2 (arrestin beta 2)
- ATM (ATM serine/threonine kinase)
- B2M (beta-2-microglobulin)
- BAG3 (BAG cochaperone 3)
- CD200R1 (CD200 receptor 1)
- CD8A (CD8 subunit alpha)
- CLMP (CXADR like cell adhesion molecule)
- CNTN4 (contactin 4)
- CNTN6 (contactin 6)
- CSNK2A1 (casein kinase 2 alpha 1)
- CTNNB1 (catenin beta 1)
- CUL1 (cullin 1)
- CUL3 (cullin 3)
- DTX3 (deltex E3 ubiquitin ligase 3)
- EGFR (epidermal growth factor receptor)
- ELAVL1 (ELAV like RNA binding protein 1)
- EP300 (EP300 lysine acetyltransferase)
- EPS15 (epidermal growth factor receptor pathway substrate 15)
- EZR (ezrin)
- FASLG (Fas ligand)
- FGF8 (fibroblast growth factor 8)
- FGFR4 (fibroblast growth factor receptor 4)
- FLNA (filamin A)
- FLNC (filamin C)
- FN1 (fibronectin 1)
- GRB2 (growth factor receptor bound protein 2)
- HGS (hepatocyte growth factor-regulated tyrosine kinase substrate)
- HLA-C (major histocompatibility complex, class I, C)
- HLA-DMA (major histocompatibility complex, class II, DM alpha)
- IGF1R (insulin like growth factor 1 receptor)
- IL1B (interleukin 1 beta)
- IL1RAP (interleukin 1 receptor accessory protein)
- IL40 (interleukin 40)
- ITGA4 (integrin subunit alpha 4)
- KAZALD1 (Kazal type serine peptidase inhibitor domain 1)
- KIR3DS1 (killer cell immunoglobulin like receptor, three Ig domains and short cytoplasmic tail 1)
- LILRB1 (leukocyte immunoglobulin like receptor B1)
- LILRB2 (leukocyte immunoglobulin like receptor B2)
- LRFN4 (leucine rich repeat and fibronectin type III domain containing 4)
- MALT1 (MALT1 paracaspase)
- MEX3C (mex-3 RNA binding family member C)
- MPZL1 (myelin protein zero like 1)
- MSN (moesin)
- MYBPC1 (myosin binding protein C1)
- MYH9 (myosin heavy chain 9)
- MYLK (myosin light chain kinase)
- MYOM1 (myomesin 1)
- NCAM2 (neural cell adhesion molecule 2)
- NEXN (nexilin F-actin binding protein)
- NPM1 (nucleophosmin 1)
- OBSL1 (obscurin like cytoskeletal adaptor 1)
- PALLD (palladin, cytoskeletal associated protein)
- PAPLN (papilin, proteoglycan like sulfated glycoprotein)
- PFAS (phosphoribosylformylglycinamidine synthase)
- PSG2 (pregnancy specific beta-1-glycoprotein 2)
- PSMD1 (proteasome 26S subunit, non-ATPase 1)
- RAPH1 (Ras association (RalGDS/AF-6) and pleckstrin homology domains 1)
- ROBO3 (roundabout guidance receptor 3)
- ROR2 (ROR family WNT receptor 2)
- SIGLECL1 (SIGLEC family like 1)
- SMAD3 (SMAD family member 3)
- SPEG (striated muscle enriched protein kinase)
- SRC (SRC proto-oncogene, non-receptor tyrosine kinase)
- SRPK2 (SRSF protein kinase 2)
- SRPRB (SRP receptor subunit beta)
- STAT1 (signal transducer and activator of transcription 1)
- STAT3 (signal transducer and activator of transcription 3)
- STMN4 (stathmin 4)
- SUMO2 (small ubiquitin like modifier 2)
- TP53 (tumor protein p53)
- TRB (T cell receptor beta locus)
- TRGV3 (T cell receptor gamma variable 3)
- TTN (titin)
- UBC (ubiquitin C)
- UBD (ubiquitin like modifier D)
- UIMC1 (ubiquitin interaction motif containing 1)
- VARS1 (valyl-tRNA synthetase 1)
- VCAM1 (vascular cell adhesion molecule 1)
- VCP (valosin containing protein)
- VCPIP1 (valosin containing protein interacting protein 1)
- VEGFA (vascular endothelial growth factor A)
- VEGFB (vascular endothelial growth factor B)
- YWHAB (tyrosine 3-monooxygenase/tryptophan 5-monooxygenase activation protein beta)
- YWHAE (tyrosine 3-monooxygenase/tryptophan 5-monooxygenase activation protein epsilon)
- YWHAG (tyrosine 3-monooxygenase/tryptophan 5-monooxygenase activation protein gamma)
- YWHAH (tyrosine 3-monooxygenase/tryptophan 5-monooxygenase activation protein eta)
- YWHAQ (tyrosine 3-monooxygenase/tryptophan 5-monooxygenase activation protein theta)
- YWHAZ (tyrosine 3-monooxygenase/tryptophan 5-monooxygenase activation protein zeta)

Set: Monkeypox virus Zaire-96-I-16 IL-beta-binding protein (gene: B14R)
